Organism: Mus musculus
Source: Gene Ontology annotations
Aspect: molecular function
Evidence codes: IBA biological aspect of ancestor; IEA electronic annotation; ISO sequence orthology; ISS sequence or structural similarity

Genes annotated directly (2):
- Tecr (trans-2,3-enoyl-CoA reductase): enables, IEA; ISS; IBA; ISO
- Tecrl (trans-2,3-enoyl-CoA reductase-like): enables, IBA

GO term: very-long-chain enoyl-CoA reductase activity
Catalysis of the reaction: a very-long-chain 2,3-saturated fatty acyl-CoA + NADP+ = a very-long-chain (2E)-enoyl-CoA + H+ + NADPH. This reaction is the fourth (reduction) step of the four-step fatty acid elongation cycle in the endoplasmic reticulum that extends fatty acids of C-16 or longer with an additional 2-C unit.
Identifier: GO:0102758
Parent terms: is a oxidoreductase activity, acting on the CH-CH group of donors, NAD or NADP as acceptor
